Organism: Mus musculus
Source: miEAA, miRTarBase mature

microRNAs (9):
mmu-miR-495-3p mmu-miR-124-3p mmu-miR-758-3p mmu-miR-3078-5p mmu-miR-742-3p mmu-miR-425-5p mmu-miR-541-5p mmu-miR-1192 mmu-miR-297a-5p

microRNA set: Vamp4
